# a-REST (TW) (REST)

Organism: Homo sapiens
Source: Harmonizome dataset NURSA Protein Complexes
Set type: protein complex
Association: protein-protein complex associations by identification of protein in complex recovered using IP-MS
Measurement: protein complex by immuno-precipitation followed by mass spectrometry

Genes (195):
PRMT5, CLASP2, EIF4A1, RPS20, RPL7, HRNR, RPS8, RPL19, GAPVD1, SNRPD3, NPM1, NUCLEOLIN, TLN1, SPAG9, MAP4, RBM43, LMNA, HIRA, INF2, EIF3A, VCP, TARDBP, CCT5, PRDX1, HDAC1,
RUVBL2, EEF1B2, PKM, KIF14, CLASP1, RPL18, RFC4, HSPA8, HSPA1B, POLDIP3, DDX3X, TANC1, GAPDH, MROH1, EXOSC8, CDY1B, G3BP1, MYH9, MSN, TRIM28, MORC4, CDC5L, ACTL6A, RPL13, MAP2K1,
HSPB1, IMPDH2, CDYL, MYH11, RPS6, PPFIBP1, PPIA, RPL7A, HNRNPD, ACTB, TUBB, DDX50, PUM1, ARID2, NEDD1, ACTG2, ALDOA, RPL4, VCL, NOLC1, RPS27A, RPS2, TOP2A, H2BC6, RPS25,
H1-2, HNRNPR, KPNB1, ACTN4, SPATS2, CLIC1, RUVBL1, RPL10A, DDX17, SNX9, SF3A1, EEF1D, CLTC, PRPH, SFPQ, WIZ, EEF1A1, RPL11, SMARCC2, TUBB4B, HECTD3, HNRNPU, PSMD3, EXOSC6, REST,
H2AZ2, RPLP0, RBBP7, SNRPE, KIF20A, U2AF2, PARP1, TUBA3E, ALYREF, MORC3, PUF60, RPS7, HNRNPK, XRCC6, DDB1, TKT, TUBGCP2, HNRNPA2B1, NACA, HSPA6, MOB1A, PCMT1, AHCY, TRIM21, EEF1A2,
HSPA4, IQGAP1, CCT8, DIDO1, GIT1, EIF4A3, MIER1, TUBB2A, RPL3, TUBB3, HSPA5, RPS9, ILF2, PGK1, H1-10, LDHA, HSPA1A, ANXA2, RPS3A, QARS, EIF4G1, KIF5C, EHMT2, GTF2I, CAPRIN1,
HSP90AB1, ELAVL1, CNOT1, HSP90AA1, SACK1H, TUBA1A, EZR, NONO, NUP98, KATNAL2, CUEDC1, LDHB, TBC1D9B, EHMT1, TUBA3C, HDAC2, SOX13, DDX5, RPL23A, DDX21, RPS4X, U2AF1, SEPTIN9, HNRNPA1, CORO1C,
HSPA1L, NUMA1, FEN1, KARS1, SMARCD2, ARHGEF18, HNRNPM, RPS13, DCD, EIF4A2, EHD4, RPS3, HMBOX1, PCBP1, MATR3, PSMD2, SRP14, ARHGAP29, ZYX, RPL8
